# xanthine biosynthetic process

Organism: Mus musculus
Source: Gene Ontology annotations
Aspect: biological process
Evidence codes: IMP mutant phenotype

The chemical reactions and pathways resulting in the formation of xanthine, 2,6-dihydroxypurine, a purine formed in the metabolic breakdown of guanine but not present in nucleic acids.

Genes annotated directly (1):
- Ada (adenosine deaminase): acts upstream of or within, IMP (occurs in esophagus) PMID:10720488; IMP (occurs in tongue) PMID:10720488; IMP (occurs in stomach proventricular region) PMID:10720488; IMP (occurs in jejunum) PMID:10720488; 2 more

Identifier: GO:0046111
Synonyms: xanthine anabolism; xanthine biosynthesis; xanthine formation; xanthine synthesis
Parent terms: is a purine nucleobase biosynthetic process; is a xanthine metabolic process
